# Chromosome 5, Trisomy 5Q

Organism: Homo sapiens
Source: Harmonizome dataset DisGeNET Gene-Disease Associations
Set type: disease
Association: gene-disease associations curated from genetic association studies
Measurement: genetic association by data aggregation from genome-wide association and other genetic association studies

Genes (38):
- ANXA5 (annexin A5)
- ATOX1 (antioxidant 1 copper chaperone)
- ATXN1 (ataxin 1)
- CCR7 (C-C motif chemokine receptor 7)
- CD14 (CD14 molecule)
- CD34 (CD34 molecule)
- CD74 (CD74 molecule)
- CSF1 (colony stimulating factor 1)
- CSF1R (colony stimulating factor 1 receptor)
- CSF2 (colony stimulating factor 2)
- CSNK1A1 (casein kinase 1 alpha 1)
- EGR1 (early growth response 1)
- EPO (erythropoietin)
- F2R (coagulation factor II thrombin receptor)
- FGF1 (fibroblast growth factor 1)
- FGFR4 (fibroblast growth factor receptor 4)
- FLI1 (Fli-1 proto-oncogene, ETS transcription factor)
- GLRA1 (glycine receptor alpha 1)
- HMMR (hyaluronan mediated motility receptor)
- IL12B (interleukin 12B)
- IL3 (interleukin 3)
- IL5 (interleukin 5)
- IRF1 (interferon regulatory factor 1)
- JAK2 (Janus kinase 2)
- KITLG (KIT ligand)
- KLF1 (KLF transcription factor 1)
- LARP1 (La ribonucleoprotein 1, translational regulator)
- MECOM (MDS1 and EVI1 complex locus)
- MSX2 (msh homeobox 2)
- MYD88 (MYD88 innate immune signal transduction adaptor)
- NPM1 (nucleophosmin 1)
- RARS1 (arginyl-tRNA synthetase 1)
- RPS14 (ribosomal protein S14)
- S100A8 (S100 calcium binding protein A8)
- SH3TC2 (SH3 domain and tetratricopeptide repeats 2)
- SPARC (secreted protein acidic and cysteine rich)
- THOP1 (thimet oligopeptidase 1)
- TP53 (tumor protein p53)

Link: https://www.disgenet.org/browser/0/1/0/C1802398
